Reginato Shiapachasse syndrome
Homo sapiens, Enrichr library Rare Diseases AutoRIF ARCHS4 Predictions

Set type: genes associated with a disease
Resource: https://amp.pharm.mssm.edu/geneshot/

Genes (200):
FBLN2, IL27, FCGRT, TEAD3, LOXL2, BMP1, IER3, GAS6, ARHGEF17, EXT1, SRC, TOR4A, SH3PXD2B, NIPAL4, DDR2, GNS, HEG1, CD248, PVR, SMPD1, SLC39A7, LOXL1, ABTB2, CLCF1, FBN2,
SPHK1, LRP10, PARVA, DCN, LMNA, COL16A1, ALPK2, HELZ2, ZC3H12A, FAM114A1, NDST1, IL1B, KANK1, AKT1S1, CKAP4, SPSB1, SLC12A4, FOXP4, MMP2, RNF19B, MGAT1, IL6, SORBS3, ITPKC, ISLR,
RASL11A, IL1RN, NAGLU, ADAMTS2, COL5A2, CYB5R3, CREB3L1, TIMP2, BCAR3, NINJ1, COL1A1, COL6A2, OSMR, PODN, MRC2, CD276, CNOT12, ADAM33, SH3PXD2A, DENND2B, ITPRIPL2, PTGS2, PTX3, CDC42EP2, TSPAN4,
ADGRA2, TICAM1, GPR84, CD151, PDGFRB, RRBP1, MARVELD1, TMEM127, CD63, NID2, FSTL1, ACTN1, RAB11FIP5, CXCL3, SLC4A2, PLXNB2, IL13RA1, BDKRB2, LAMP1, CHPF, IRAK2, ARHGEF10L, IRS1, TNIP1, GRN,
MGAT4B, SBNO2, HAS2, SDF4, ITGB5, MYOF, IGFBP4, EHD1, MYO1C, PFKFB3, BCAR1, PLOD1, COL6A1, MVP, SERPINB2, TNS3, FAM20C, PTK7, SERPINH1, MMP19, RCN3, RRAS, C1R, VASN, AMPD3,
FKBP9, CDC42EP1, LAMC1, SNX9, MEGF6, NIBAN2, DRAM1, TWIST2, COL5A1, H6PD, SLC39A13, B4GALT1, EHD2, ICAM1, CEBPB, SYDE1, MSC, LTBP2, ADM, PDLIM7, TMBIM1, FBLN5, CD81, GAA, KIRREL1,
COL12A1, MYL9, MRGPRF, CHPF2, C1S, PCOLCE, CDC42BPB, TMEM63B, IGFBP6, NID1, NUCB1, FBN1, LAMB2, ARHGEF11, MXRA8, TRIP10, RECK, MAPKAPK2, LAMB1, METRNL, GRINA, CDH11, RHBDF1, SNX33, BCL3,
COLEC12, NECTIN2, FKBP10, INF2, AGRN, GRAMD1A, EFEMP2, COL6A3, CLMP, RAB7B, PXDC1, SOCS3, SLC16A3, ABCD1, EMILIN1, GATA6, PXDN, PLAUR, RHOBTB3, LRP1, FNDC3B, MMP14, CEMIP, EVC, SQOR
